Transcription factor: MAZ (MYC associated zinc finger protein) (part 5 of 5)
Species: Homo sapiens
Database: TFLink, small- and large-scale evidence

Targets, continued:
PNPLA3, METTL25B, TAF1A, ABCB4, ARFIP1, OGA, AIMP2, SLC29A4, LARP7, INSYN2A, RNF7, GTPBP2, LRPAP1, SLC16A8, NDUFA8, DTHD1, NOL7, C21orf91, TXNDC15, MEGF11, NDUFA6, ZER1, U2SURP, CARF, LAMC3,
OBI1, CALCB, NAXD, ATP5F1B, CACHD1, SORCS2, NDUFAF2, N4BP2, ATG14, HMX3, FBN2, RHNO1, HSPD1, SMAD6, MTHFD1L, SKA1, SYT12, BUD23, IRX2-DT, ZNF200, PDZD7, LIPE, RNF222, TONSL, RPS20,
NACAD, TLCD1, MED20, TRIM39, WIPI2, REPIN1, HYKK, LCA5L, DNM1, ZDHHC16, GYG2, RREB1, FRMD6, ZSCAN1, CDH15, HAGHL, PDZD2, SIN3B, TRIAP1, RYK, TRIM27, LTC4S, GAS6, ABCC2, NRIP3,
AIP, EEF2, CENPT, FAM13B, GLUL, TMEM50A, MSRB3, SASS6, PSMA7, IFT20, ARF3, KDM5A, SH3RF3, ABCB7, BRWD1, CCDC97, KCTD3, BYSL, ERCC8, PCYT1A, CYP27A1, SLX4IP, KCNT1, NELFCD, ESR2,
CBX5, TRIM56, KRT75, TUBGCP2, STARD5, ACO1, THUMPD1, CCDC136, PXT1, ITPRID2, CYREN, MSGN1, ALX4, HSBP1L1, OGFR, CCDC184, ROCK1, TMEM141, ZFYVE9, HOXD3, SET, H1-5, PAF1, PPP1CB, ALDH3B1,
BTBD16, HAUS6, ARMCX6, EEF2K, SNCAIP, ARHGEF18, ZNF790, TCTN3, SLC24A1, ARF6, SEC31B, FA2H, PYROXD1, SLCO4A1, HSCB, KLF16, ZNF202, MACO1, TCEA2, DNTTIP1, FBXW2, CALM1, MSRA, SETD6, GRIA1,
C9orf78, TANC2, JADE3, BCL10, EOMES, VBP1, PSMC4, UQCR10, GREP1, RHOC, RERG, HGH1, TANGO2, TTYH2, ANKRD27, UBE2N, ZMPSTE24, CHMP2B, C17orf58, MTBP, GRAMD2A, MED17, NMI, ZNF48, DCAF13,
PTPRB, PALS1, WNT16, CNTNAP5, DPY19L3, COX6B1, ATAT1, FGF17, ALG10, GREM2, EEF1AKMT2, SHTN1, NUDT13, C2CD2L, TRMT9B, CALCOCO1, RGS5, MRPS35, CERS5, TIMM8B, NEXN, HLA-F, RAB5A, TMEM245, PACS1,
DPH3, FRAT2, CCDC42, TBC1D12, ABCB1, CSNK1E, AMPD3, DICER1, MON2, EMC8, SH2D2A, GNL3L, CFAP52, SETD9, PCNX4, SLK, TEX38, BLZF1, NXPH3, SIK2, PRKX, ATXN7L2, FIZ1, PLXNA4, TMEM102,
CNKSR1, SLC29A2, LSM3, LRRFIP2, CD68, GNG7, CHST11, GYS1, CASP3, HJV, PCF11, MACIR, R3HDM4, SUGT1, MMP9, CELSR3, SLIRP, GPBP1, ZNF275, PPP1R2, ASB8, CASP6, CCDC71, ELOVL5, RAD50,
KHDC4, ARHGEF25, SUV39H1, SMIM5, ZNF224, LOC402624, PTEN, MRPL58, EIF3F, ARMC5, CHMP1A, SCN2A, SIVA1, ZNF385D, DCAF15, SLC6A19, YWHAZ, ADRA1D, CDC40, NIFK, TLR1, ITPR2, ADO, KCNG1, IGKC,
FAM78A, TIPE2, BORCS7, TUBA1B, R3HCC1L, NDUFB3, POLE3, RIPOR1, ULBP1, PGLYRP2, HYPK, ARL2BP, FADS3, RPS24, USHBP1, ZNF615, YJU2B, BRDT, CPSF1, LHB, SDC2, EGF, LYPD6, GRID2IP, NAA60,
TIMM22, FAM156A, BICDL2, EEF1D, ZSCAN16, POM121L2, PPP2R1B, TMPRSS12, H1-1, CNOT6L, AQP1, HDHD3, ZNF385C, TEF, EMD, NYAP1, ELAPOR1, ELMO1, REST, PTPN1, MEX3B, NANOGP8, ADAT1, IMPA1, PRR15,
MT1HL1, CTNND1, RPRD1B, PRDM11, MAP4K5, VPS39, DPF1, HBS1L, GDAP1L1, LEMD2, HS1BP3, MYBPH, CKLF-CMTM1, PRR5, GNG3, GSPT2, AP1S2, MIDEAS, RIC8B, EEF1AKMT4, KDR, RAB18, ZNF154, MANEA, TSPOAP1,
UBTD2, SERTAD1, SPG21, RABEP2, STAP2, CABYR, TMEM268, GATA1, TMEM192, RSRC1, NDST4, MMP11, ZNF788P, CHMP4B, TOMM22, COXFA4L2, GMDS, TIMM29, DHRS7, HAS3, HNRNPU, TAF12, TBC1D19, AGO4, ESM1,
SAMTOR, BIN1, RACK1, CWF19L2, SOHLH2, PTPRCAP, LOC102723971, ALDH1L1, TGFB1, CGGBP1, STK32C, ZNF326, ANP32B, NEDD8-MDP1, DTNA, SEMA3G, ARFRP1, GCAT, SENP8, C1orf94, SHISA9, VAMP8, MTAP, SLC2A8, ZFYVE19,
DSE, DHX16, NELFB, ZNF512, TEAD4, SCAP, ELP2, SPATC1, LRRC32, ZSCAN2, EMILIN3, ERCC3, WDR44, LUC7L2, LCMT1, SRRT, PPP1R9A, MNMIP1, LINC02961, NAALADL2, ITM2C, SLC3A2, PTGDR2, GHDC, ARMC10,
EPB41L2, PLEKHA4, BRD7, MAPRE2, SRSF8, RYR1, SLC16A14, OSBPL2, PUSL1, ACAT1, ADAMTS1, ACOT12, CUL5, PNKD, RAB35, WNT9B, CPNE6, RGS3, AKAP9, AADAT, BCL7C, KIF25, VENTX, LIN7C, CELF3,
STXBP5L, MAP3K14, ATP5F1A, MST1R, TAL1, AMHR2, DHRS3, PPP1R27, NKD2, HSP90AA1, GGH, ADAMTS18, RNF141, TMEM191B, PGLS, RPS6KA6, GLE1, DUSP11, SERINC1, NUP62, SMARCA4, EFR3A, NR3C1, SF3B3, PTX3,
BSND, CEP85, SCD5, KDM6A, ZNF841, USP24, IRF6, NUAK2, RASSF7, C6orf62, ZBED8, MAGI2, SLPI, MTCL1, IGFL4, PROCA1, AOC1, POLR1H, RNF151, DNAJB1, RGS17, TMEM106B, ZMYM5, PNPLA4, PTPRM,
ZNF621, RP9, UXS1, RNF4, FOXC2, RPS6, ANKRD40, REXO4, RACGAP1, MOSPD2, RASGRP4, RAP2A, MRPL45, KCNA7, KCTD16, CDKN2AIP, CATSPERD, RNF181, HOXB8, EFS, PDK4, SCN4A, CSF3, XPO6, HSPA1B,
ABHD17B, RBBP7, CCDC66, ECHDC1, HSPB2, PARPBP, PLEKHN1, KBTBD7, ADGRD1, MCUB, ZNF843, SOX17, ZNF440, ITPKA, PPP2R2C, ZNF280A, DUS3L, CNIH2, KIAA1671, HECW1, PAG1, DARS1, SHOC2, DRC8, SDR39U1,
ACSM1, TAX1BP1, EEF1AKMT3, ZNF461, GTF2A1, EVA1B, CD109, TMEM9, CXCL12, TMEM126A, CYTH4, NXNL2, ANKS1A, PSG5, IL31RA, R3HCC1, MTLN, SPMIP4, ZDHHC4, LMLN, GPALPP1, PRAM1, HOXA2, PRR35, ERBIN,
ATP5MF-PTCD1, MAF1, DOLPP1, ELP6, MRPL22, FAS, WDR13, GRID2, OSTN, BCL9, RAPGEF2, OLIG2, CHML, TM2D2, MYL11, CACNA1E, CHRND, TCEA3, MARVELD1, FMNL2, COL27A1, ANKRD13C-DT, GPRIN3, BTG1, MAP3K5,
C19orf12, SERHL2, PPM1D, SMARCAD1, ZCCHC8, CHSY3, NISCH, CHN1, FUS, PCDHGB6, TMEM185A, WNT7B, KRT5, PRAF2, ZNF93, CHRNE, KCNAB1, ZBED1, ADAMTS7, ZNF354B, PLIN1, CALB1, CDKN2D, MBIP, DGKA,
CDC42SE1, STEEP1, NDUFA7, PDIA3, MYPN, MSRB1, C1orf74, USP54, SKIL, GTSE1, KIF17, NDNF, C1orf210, TRAFD1, RPLP2, C11orf96, LGR4, PDCD6IP, PRXL2C, EFCAB11, ZDBF2, C12orf43, YEATS2, EMG1, GPR157,
EIF1AX, INCA1, H1-10, METTL16, DDX59, NQO2, DDHD2, SLC9A1, TAF15, N4BP1, PTGER3, JAK3, ZNF710, ZGPAT, TK2, CAMSAP3, LCN12, CBX2, CCDC51, SLC25A42, SPAST, ULBP2, ZNF141, ATF7IP, TACC2,
ZNF276, INF2, SLX4, RNF223, ERMP1, PLAC8, B9D1, LRRC7, LRP5L, ZCCHC24, EXOSC7, SETDB2, RABL6, APLNR, HLA-DMA, COX7C, NOTCH2, ZNF776, WDR62, RSPO2, AGAP2, LRRC61, KIRREL3, ZNF579, FHOD3,
SLC60A1, BTG2, SERPINE2, ZNF101, CROCC2, PALM3, MDC1, YWHAB, SLITRK5, TENT5C, RAC2, CNMD, SRRD, BCAT2, AKR1E2, SMARCC1, GRINA, RSPH1, CACTIN, WDR1, GPRC5B, PREX2, EFCAB7, EEPD1, AGFG1,
EXOSC3, RYR3, GSC, B4GAT1, NTRK2, FHOD1, NSUN6, LPP, EDN2, ZKSCAN3, TIMM17B, RPS21, DMAP1, KDM4B, MARS2, GLTPD2, TARBP2, FEN1, COQ2, STX5, GGACT, NNMT, BTBD9, ZFAT, CCL14,
CCDC85B, TM9SF4, PGAP6, AREL1, PTGFR, KHK, PHF11, EIF4G3, CTSL, HNRNPDL, ZC3H7B, CES5A, PPIL4, ZNF771, ZCCHC7, GALR1, CHD8, DAP, RGS14, GRB10, PFN3, XAGE5, TNIK, TMIE, LAMP3,
RAPH1, HAUS8, KIF2A, PPM1K, SMIM1, AUNIP, ZNF572, LDLRAD4, GNAO1, ANKRD9, INTS6, TAPBP, TMEM145, MFAP3, HMGCL, TCAF1, DTYMK, FEM1A, RAB5C, RHBDD1, SYNDIG1, RBM23, SPSB4, DCLRE1A, ARHGAP12,
DDX23, ITIH1, DNAH14, WDR24, TDH, TRIM63, SACM1L, B3GLCT, LAMA5, P2RY6, LCNL1, LMOD1, ACTR8, KPNA2, PGS1, ADD2, B4GALT1, ITGB7, GLDN, URGCP, TRIM7, ATP8B2, APOBEC3D, CCND3, DOK2,
TNRC6B, YBX3, MAPK3, H2AZ2, PRRC2A, LILRA2, TMEM37, GFRA1, SSBP2, ETAA1, P3H2, SLC7A11, CACNA2D3, ZNF566, ARX, SURF2, SCRIB, GRK2, KCNE2, CAPN10, ARL6IP1, UBR4, DTX3, FAM111A, WWC1,
RPS4Y1, GAP43, WFDC2, C1orf53, GJB2, DALRD3, C1QL3, LZTS2, ZNF37A, WNT6, EIF3D, RASL10B, GAGE10, MAP2K4, CDK11B, TGFB1I1, DRAM2, PAQR4, MAP2K5, KLHDC9, GOLT1A, ZNF34, PLIN3, KCNJ5, AGPS,
MED22, NCAPG2, MSL2, ZNF318, ELK4, ACBD3, ORC5, FOXJ1, SNX17, LIN28A, THNSL1, ACAA2, KRT37, RECQL, TSPAN12, ALDH1A3, CD209, GPX5, NBN, ECE1, PPP1R11, PYGL, HIKESHI, SSR4, HSPB7,
FMC1, PID1, IL23A, TIGD2, LRRN3, HRC, LOC112694756, TFF1, SPIN3, ARHGAP17, B3GNT2, CD247, ZNF354C, RMP64, FANCC, ZNF513, SREK1IP1, PTH2R, CEP95, ABCA3, F2RL3, NOX4, HACD2, SLC25A33, RRP36,
RABGAP1, CRYAB, DRC1, H2BC15, FAM9A, CSF3R, TBP, PTPN12, PRH1, CRIPT, BGLAP, FAM185A, FKBP2, FAM53C, DRG2, CHST7, ORC1, IDH1, TOR2A, PSME4, IBA57, ELOC, SLC9A7, KYAT1, COL4A2,
LEPROTL1, ZNF836, KIFC1, PSMB4, PCGF2, BRAF, STAG3, GATD1, TRIM47, ERAP2, TIGD3, CMAS, WSCD1, CMIP, TANGO6, RNASEH2C, WDR19, EHMT1, PSMD5, KNSTRN, ERMAP, ZNF501, TMA16, PCDHGA12, PRF1,
GIPC3, ATG4D, ZNF695, PYCR2, GID4, THAP12, ZIM3, TM9SF2, SPESP1, HDAC8, ALOXE3, ZNF394, ARFGAP1, CARNMT1, PLRG1, MLLT6, VPS36, UPP2, TAFA5, CRTC3, TRIM71, SPA17, ATP6V0D1, NFKBIA, NR2C1,
BAZ1A, PDLIM4, RGS19, SLC35B2, TRERF1, FOXM1, RRN3, SLC35D2, RPAP1, KLF2, MARCKSL1, AP3B1, CEP72, LINS1, HOXB13, MRPS27, RLN3, NTRK3, SLC4A1AP, OBSCN-AS1, AARS1, USP22, SLC16A5, SSR3, RHCE,
ZFTA, NMU, BCL7B, TSPAN17, S1PR2, ZNF618, ANGEL1, CAPN13, PLEKHB2, CENPF, S1PR3, CR2, SLC9A5, ALS2, CENPE, ELAVL2, COQ7, MLLT10, ZC4H2, PAOX, P2RX6, SATB1, FBXL14, CXCL16, EML3,
PSMD11, CMPK1, PRAME, DOCK9, HDGFL3, FSCN1, PTH1R, BSX, CEP162, RLF, PRKAR2A, HDDC3, IRF2BPL, TCHP, TRAPPC13, THAP11, FBXW9, AKAP8, PRELID3A, HPS5, VWA1, CLDN4, ETV4, TEX264, PCED1A,
CSDE1, PALD1, ARHGEF1, CDC42EP2, RHBDD3, SLC71A1, TSPAN9, COMT, LRRC74B, IRAG1, TPP2, NUDT7, IFNAR2, HOXC8, ZC3H3, PRRC1, SMURF1, HACL2, INPP5D, GTF3C1, PRSS51, PHLDA1, JUP, DDX10, DNAJB11,
H1-3, SLC2A4, ALKBH1, CBFB, MCIDAS, KCNS3, NDST2, ZNF488, KHDRBS3, ZNF436, SLC2A4RG, ZNF605, MARF1, GSDMD, IFT56, SP6, CLCNKB, CALML3, MT1H, ARTN, TRIM31, SLC67A2, TMEM218, FBXL12, CYP46A1,
VMA12, PSMF1, RRAS2, PDE1C, PLEKHG4B, FOXC1, RAP1GDS1, BEND6, CTDSPL, PRR13, PITPNM2, RNF224, TRAPPC3, DHFR, ANKRD13C, RND2, UBE2V1, LOXL3, ZNF33B, SOCS5, FNIP2, CDS1, LRRC3, PLEKHA1, SORBS1,
SEZ6L2, JAKMIP1, SP2, BLOC1S5-TXNDC5, DDX31, MBP, NBPF19, SH3RF1, CACUL1, PKN2, RBMX, MEMO1, CAT, CMYA5, KLHL6, DDR1, XPO7, MUC3A, SAMD12, FKBP8, EBF3, IVNS1ABP, CD47, SMO, SMIM43,
PAPOLB, SEC23B, CCNI, SNRNP27, B3GALT4, TBL1X, PRICKLE1, TTBK1, ZKSCAN8, RASEF, PRDM15, EXT1, ZNF175, TERF1, GDF1, GPR137C, MYO9B, TMEM33, TYW1, CCZ1, MED12, WNT4, ITFG2, PTPN2, TBX4,
DLAT, ANKRD10, APP, NR2E3, SARNP, RAB3IL1, PHACTR2, SLC75A1, INO80B, NPRL2, ALG14, GCNT1, ACADSB, PRND, SANBR, MEPCE, CROCC, AQP4, ANGPT1, CCT5, SFXN1, C1orf159, DSG2, FRRS1L, LAMTOR4,
TMEM256-PLSCR3, SURF6, ALKBH5, ZNF341, KLHL38, CACNA1D, PAPOLA, ANGPTL6, S100A1, RELB, CIC, PAICS, E2F3, CENPO, ZNF234, RNF31, TRA2B, PDK2, MDP1, NUMB, MGRN1, AAGAB, MNAT1, TRIOBP, PELI3,
CRAT, PINLYP, MSRB2, RPL37, ZFYVE21, ARL17A, TMEM237, ACKR3, CNDP2, FOXJ3, YIPF6, S100A3, IQGAP3, SDAD1, ZNF644, SNRPD1, PCNX1, RPL34, ZNF529, PAK2, SLC6A4, GKAP1, MERTK, RABL2A, ZNF250,
BCL7A, ZKSCAN5, CYP27C1, MNT, CTSA, KCNIP2, CHST6, GPR180, AVPR1B, B4GALT6, PTBP2, NES, SLC15A2, SLC12A9, OSGIN1, CLSTN1, TFDP2, PITRM1, MTMR10, IL17F, ZNF404, JPT1, SPATA33, HAUS3, JUND,
UNC93B1, SEC61A2, DMAC1, CTXN1, PCBP4, PFN1, GADL1, CASZ1, EMP3, SYT4, TUBB3, NOXO1, RPS10, RHO, CNN2, GRK6, NPHS1, DDX41, ERI3, PLAUR, FUBP3, NUDT18, ZIC1, TTC23L, BCKDHA,
ERICH6B, NICOL1, TXLNA, MECOM, CCNB1IP1, PPAN, PRKCE, CATSPER2, CKB, ZFP28, CITED4, TMEM132E, CES2, IFNAR1, TSHZ2, RTN1, CALML4, GRSF1, IGHMBP2, ADAR, PBK, EEA1, MIER2, TCEAL8, E2F8,
DOK4, PNP, TELO2, SLC9B2, MPPED2, NAT9, ENOX1, RABGGTB, HES6, SLC43A1, NCKAP5L, GLYCTK, PRKD1, TEX30, PIR, NPR3, XRCC6, RNF149, HEXD, RDH13, CDH24, ARHGAP42, KASH5, IQCK, ZNF672,
FOXH1, KATNA1, HMGCR, C1orf232, PTPRD, COPS9, PSMG2, UNC119B, MRM3, SLC25A35, CTNS, TTC38, ATP5F1EP2, TEN1, SLC7A5, MTURN, DDA1, MYL9, C18orf32, TCTN2, CCDC28A, CLCN6, MINAR1, MUC2, SGMS1,
IFT88, KMT2C, TMEM191C, ESRP2, TRIM37, CNST, TENT5A, PPP1R13L, SATL1, PWP1, VCP, RBPMS, CST2, SLC4A10, LRRC63, ITGA4, ETNK1, ZNF709, DDX43, OCEL1, CTBP1, PHTF2, CBFA2T3, TIMM44, MEIOB,
PCYOX1L, CAMP, IGLV3-16, COQ3, SCAMP5, SPEG, C2, FBXO28, HMOX1, SORBS3, TET1, SERP1, CTC1, CD3E, PHF23, GRIK3, UROS, CLCF1, ZNF678, C5orf67, SPZ1, SYNGR2, PTGES, MED21, AOC2,
PSG2, MEOX1, TMEM25, PRMT9, INTS15, TMEM147, DDX49, VPS51, G6PD, TMEM121, HSP90B1, PAK5, LAMA4, IL18R1, HYLS1, PSMB8, RFWD3, GSE1, COPE, PTDSS2, GPR108, LAMTOR1, AQP11, SLC25A12, AAR2,
ZNF507, BAP18, PIEZO2, VAC14, AGTPBP1, TMED3, ECSIT, PEX6, IGLV1-36, NSUN3, BAG1, PC, XKR7, ZNF75D, SLC6A5, XYLB, BTBD1, ZNF519, HBD, KRT15, PGBD1, ZNF491, CAMK2N1, TATDN1, LDLRAP1,
CCDC60, C21orf58, VPS37D, RAPGEFL1, CNKSR3, SCRG1, EBF2, NELL2, CCDC124, PLCL2, PGRMC2, MISP3, GRIN2B, MYO1E, ALDH1A2, SUSD1, DIRAS2, NDUFS4, ASPDH, SLC6A9, NHLRC3, IGLJ6, CWC25, IGLV2-33, ADPRS,
CMBL, FAM227A, ARFGAP2, ZFAND4, KLK15, FAM124B, BPGM, GTF3C2, MTOR, TEKT1, SFRP1, LEKR1, PNPO, TDRD7, SRD5A1, ASRGL1, TUBGCP5, ECI1, PIBF1, ACVR1C, LSM2, RBCK1, TSNAX-DISC1, STC2, IFRD2,
SERPINB2, PLPBP, GPR37L1, COL8A1, GLB1L3, TAF9, ELMOD2, MATCAP2, PVALEF, NOL3, PROC, FARS2, MCC, CACNB4, ETFRF1, ERCC6L, CDK20, TIPE3, SRRM3, GDF11, PDCD5, ANKRD12, CLEC4G, SMC5, TAF8,
FBXO48, WDR77, EBLN2, SLC12A7, MAP2K1, MKRN2, ZNF616, CMKLR1, SGCB, TMEM64, TMEM184B, CA13, PLEKHM2, MGARP, PPIA, LRAT, NTF3, RNF145, PRPS1L1, KIF5B, CEP290, DUSP8, LACTB2, DST, KRTAP2-4,
ZNF587, KLF11, ATP6V1B2, MAP3K6, XPNPEP3, SLC12A4, CACNB2, GRAMD2B, GSR, FADD, PPP1R16B, SLC45A4, ENY2, INPP5A, HMGB2, FHIT, FPR2, ABCB8, DNPH1, DIO2, HMBOX1, CCNA1, EIF5A, ABITRAM, ALAS2,
ADAT3, SEC31A, VAV2, RPL7, SP1, GALNS, MRPS9, GGA2, SART1, RAB27B, DBNDD2, TBXT, EDN1, RFX4, ANKRD31, DYNLT3, AXL, ZNF774, H2AC6, GIPC2, CD7, AP1M1, ABTB3, KIF12, TTC31,
DDX18, FAM193B, EAF2, NAP1L3, EVA1A, PPP2R2D, TMEM185B, DUSP6, TMED6, LRGUK, SH2D4B, NBAS, INPP4B, SLC38A5, TPP1, PDCD7, CEMP1, AGAP3, GALNT4, LRRC26, SPATA31J1, EOGT, TNFRSF14, RAPGEF4, OGG1,
RBM43, CEP41, RHOBTB2, IKZF5, NR6A1, VIRMA, NHS, TCF7L2, TSPAN15, OSGEP, SRRM5, TNFRSF4, FBXW10B, FMNL3, LIN28B, KDM5B, CNTNAP1, LYST, GPR37, SULF2, AP4M1, ACKR2, C19orf33, TULP2, ZNF446,
CEP83, SLC37A3, MYSM1, HMGB4, FKBP9, SFSWAP, TPPP3, COL11A2, STEAP2, RNF123, TTC9C, INKA1, PPP2R2B, BCL2L11, PPIG, PRIMPOL, SEZ6, FTSJ1, TMEM229B, NOX5, SFTA2, HHATL, TNFRSF17, SNAP91, STK3,
RAB14, NUDCD3, VEZT, MAPK6, BTF3L4, ORC4, SLC5A11, BOD1, SP140L, GASK1B, BLOC1S3, MICU2, MSMO1, TUBG2, EPHB4, KRTAP5-5, DGCR2, GTF2H4, DELE1, RGR, SAMD13, TFAP2A, PLEKHG1, LTB4R, EXOC3,
SLC5A5, SLC18A3, OAZ1, ARHGEF6, TACC3, SH3TC1, NUFIP2, BARD1, MYO6, HLA-DPB1, NFATC3, MYO18B, RAB3GAP2, PLEKHG2, ST3GAL3, ZFPM2, CNTN4, PSMD1, RIT1, ACTR10, MAFA, CENPBD1P, C5orf52, HSD17B3, DENND2B,
DHX9, GMNC, SCLY, ZNF830, TERT, PRP4K, CDC27, RNF138, SPTBN1, ZNF628, PSAP, MPND, SYTL1, LYSET, RTN2, TCP11L1, GJB3, CABP1, SAXO5, TICAM2, SLC16A6, SMNDC1, WIF1, COPB1, RASA2,
SMG5, FAU, ZNF589, ATP2A3, PLAT, MGAT5, MAFB, ENO4, FBXL5, RNF32, ARCN1, CTTNBP2NL, TAFA4, TBC1D15, MPC1L, MYOZ3, RPS16, RBM19, TBCK, CPNE2, ZNF83, MAD2L1, ANKRD53, NAGA, S100A11,
RIMS3, FOXA3, ZC3HC1, DNHD1, DNAL4, LCLAT1, CMC1, KLRG2, SUPT20H, VSIG10L, BRF2, HTR7, CEP120, CCDC110, UBIAD1, ASCC3, KCND1, SDHB, B3GNT3, DEAF1, SRSF1, ZBTB40, FBXO11, AP2A2, FYN,
SNAP25, IL1R2, MYT1L, DDOST, FAM9C, ZNF785, TTI2, RFESD, RPL3L, KAT8, MMAB, ADAMTSL4, EFNA5, PATJ, TMIGD2, DNALI1, ATF1, MFAP1, MAZ, ESRRG, C1orf50, EML5, OOEP, VPS9D1, SRR,
RDH12, CCT6A, SUCLG2, CIROZ, GPC2, EXOC2, PIP4K2B, HAP1, GPM6A, PIP5K1C, FOXL2NB, CGNL1, OCRL, TMBIM1, TIMM23B, ARMH4, PHF1, ZFP30, C8orf82, CPLANE1, TACR1, DAO, SNAI3, MED8, USP39,
FZD2, CHRAC1, SCML1, MBLAC2, ELOVL3, RPS9, TMEM87B, LRRC73, AANAT, C10orf53, UBASH3A, GTF2H3, FAM221B, KLHDC7B, BCLAF1, CYC1, NXT1, PAPPA, PPP1R21, AP1AR, ZNF789, MTIF3, POLR1G, EMX1, CKLF,
KLHDC1, PHF13, CDCA8, MPC1, PMS1, APOE, GRTP1, BRSK1, KAT5, CD151, UBA3, PSMC3IP, FKBPL, FAM91A1, DDX3X, C5orf63, MRPL46, CSGALNACT2, RBBP4, ADPGK, UBAP2, MRAS, CTNNA1, LRRC17, ART5,
GUCA2A, USP14, CDIP1, ASAH1, SPOPL, SHKBP1, PDE8B, NYNRIN, AGER, SLC36A1, KXD1, FTH1, KCNJ6, IL18RAP, CTPS2, GLRA3, MIER3, AMOTL1, TMCC2, TDRD15, SLC6A1, LMNB1, GJC3, DTWD2, RBM15B,
MAPRE1, GPN3, NOSIP, GINS2, TUBD1, TMEM161A, ARMC9, PIP4P2, MSANTD2, NGDN, IL20RA, ADCK1, PMM2, EIF4EBP2, NIBAN2, ADRA1B, RBKS, NHLH1, CYLD, SECISBP2, MITF, SLA, RINL, GRIA3, HYAL1,
TENM2, FIGN, REEP3, CIP2A, RFX6, NCAM2, IL20RB, LSM1, PSEN2, DHX32, USP34, CCL28, WRN, PLEKHA8, PRCC, GRM2, RPS6KB2, AMD1, GVQW3, GANC, MTARC2, RPLP0, CACNB3, PRELP, EMC10,
G0S2, RHOBTB1, STMP1, RAB6A, ACIN1, IGLV2-8, TFDP1, USP25, VAV3, ADRM1, MROH8, BCL2, COX7A2L, ZXDB, PFKM, TMEM223, FAM124A, OSBPL8, EMC3, PRPH, ESRP1, FER1L6, OXA1L, PPP1R3F, RABEP1,
TFCP2, BUD13, LPCAT2, L3MBTL1, VPS25, RRM1, DERL2, PRDX3, MAP2K3, TIGD6, TMX4, RHBDF2, AVPR2, BEND7, NOXA1, STIM2, RABGGTA, WDR27, FOXG1, PURA, EID1, UBTF, NECTIN2, CD274, ENPP3,
ZNF708, PRRC2C, C3orf86P, RELN, WIPF2, RFX7, DLX4, ATXN7L3, SRBD1, RARS2, TDRKH, PGM5, PRG2, FZD3, ATP13A4, MXD4, IQGAP1, LSP1, GNAQ, SPRY3, CBX4, ANGPTL2, DLX1, NR2C2, NUTM1,
DENND1A, ZNF181, RNMT, SEL1L, DBX1, VIPAS39, PGRMC1, ERCC1, UPP1, ZFP1, ISG20, ORC3, INHBB, FBXO33, TLX1, HMGN4, BCAS1, DTX3L, RASSF5, VAMP5, CCDC47, KLHDC7A, SDE2, LAMTOR2, PROS1,
EIF3E, RPS23, ITGB8, SHD, SRRM4, TRGV8, POFUT4, GNMT, CASTOR1, SPAG4, NXF1, CNRIP1, PTPN3, ASCC2, EGR3, MCEE, ZNF524, ARHGAP44, H2BC14, SNX13, UPF2, HSPA13, FAM193A, ACVR1, TAOK3,
CHAC1, COPA, NEK10, EXTL2, SLC27A6, PDAP1, KLLN, NOTCH1, KIF18B, TRIT1, RALBP1, BCR, ESPNL, NRDE2, ARL14EP, TUT7, CLDN16, ENKUR, VPS13D, JAM3, TRUB2, RAB6B, HEY1, SAXO1, ABCC1,
NANP, SERPINA1, ZC2HC1C, ZC3HAV1, ME2, DOT1L, SLC6A15, SPTAN1, ERCC6, LZTR1, SLC35F2, TSR3, PCDH18, GPC4, SERPINB1, COL25A1, ODAD1, MACROH2A1, FOXQ1, RHOD, CHMP6, ZBTB7C, C6orf47, TMA7, FUT1,
PSMB3, THSD8, DISP2, NDUFC2-KCTD14, TMCC3, TCF7, GPR137, CLRN3, HMG20A, SEC61G, LARP1, IGLV6-57, TMED7, SAMD4A, DNAH2, PIH1D2, RSPH14, RFXAP, SPOCK3, CRIPAK, AKAP17A, CPNE9, NRDC, MBLAC1, C2orf76,
TCEANC, DPM1, ZNF251, NBEAL2, NASP, MYCBP, HMMR, TMEM59, ZNF568, ENTPD7, RGS6, ZNF514, PDE4DIP, ANKRD50, SHMT1, C1QTNF5, MEIKIN, ZCCHC14, MANBA, BCAP31, CAMK4, RASGRP2, C19orf44, DIXDC1, C1orf185,
TOP3B, TRMT10B, CRTAP, DTNBP1, MBTPS1, ZNF630, CASP7, IRX3, QTRT1, MAF, EFNA2, GSTT4, TRIM52, REXO1, MRPL12, CYTH3, KCTD2, PTGR1, ZNF248, FSTL4, AZIN1, CASD1, TSEN54, PPM1G, ATP6V0B,
RTRAF, FOXO6, ALKBH3, LPAR3, ALPL, PSMA6, CUL4B, ADCY9, DUSP7, MTRNR2L12, BTNL3, MMEL1, TMEM63A, FANCG, COPS6, TUBB1, SCN1B, NCK2, CACNA2D1, MYEOV, MTPN, NEMF, WDR33, TCF3, CRX,
SALL1, ALKBH6, KDM1B, BICDL1, FRS3, CDK2, SF3A3, TAFAZZIN, VSX1, SLC35D4, EFCAB3, ATP1B3, HDAC5, PHF2, GCA, UAP1L1, RER1, XAB2, TEX51, ICA1, CCDC122, FCHO2, ABCA5, SLC2A6, AGAP1,
SPNS1, PRKCZ, RHOJ, ZNF613, ATRIP, ITGB1, OVOL2, WNT2, DDX20, ASPSCR1, TOX, CFB, NPTX1, APOM, ZNF449, DHRS1, DUSP18, TSSK6, SGMS2, CENPH, FCER2, ANXA2R, CDC25B, FKBP10, ZNF92,
NME7, DCXR, TTYH3, FBXO5, DNM2, RASAL1, KSR1, GALM, C19orf47, TMEM54, DNASE2, THBS3, P2RX1, PAFAH1B1, RNFT1, FBXO44, VCAN, SLC4A11, ZNF649, CUTC, EIF3K, SAP18, LRP1, RNF169, MYL5,
CEPT1, LETMD1, UTF1, COL3A1, DENND5A, ETNK2, CSNK2B, DDI2, DHPS, LMO7, ZBTB42, CYB5R4, KLRG1, GABARAP, MYO1C, ZNF576, SHLD3, BANF1, TSEN2, MAML2, TSPAN4, TP53RK, MRPS16, SPRED3, IRS1,
RDH10, CYP4F2, TTC21A, EZR, ZACN, ARMC12, MYL12A, PCP4L1, ADGRF3, PSME3IP1, TSLIG1, CCDC116, FXYD3, TBKBP1, NTMT2, HIC1, MARCHF3, LIAT1, LDHA, GAPDHS, TESMIN, DMD, MAP3K7CL, GDF10, SSR1,
BEX1, TVP23C, AKT2, MOB1B, KAZALD1, PPEF1, ZNF321P, THEM6, CNOT6, MSH2, RBM25, PEPD, PNKP, KCNC3, TMEM80, PHYH, SLC22A4, ESYT2, DNTTIP2, NEURL1B, CHUK, OFD1, TRIB1, GNAL, TRAJ9,
COL20A1, MAP1S, FBLN5, ZNF875, TUBA1C, PLOD1, PDCD2L, SDK1, ZIM2, USF1, RASGRF1, TPH2, ASH2L, MTMR3, UFC1, NPPC, ZMYM4, CAPN8, DFFA, PARP11, GEN1, DOK5, MCM10, ERC2, CALCOCO2,
ZFAND1, RAD52, COL5A1, EIF4A3, ZSCAN25, TESK2, GRM8, TRAJ39, ATF7, STYX, TNNT1, SPTBN2, TOM1, GALNTL6, SOX30, POGLUT1, PCTP, TMPRSS5, COQ4, ACTG1, MYG1, IPO11, WDR20, ZNF112, ZNF431,
SNX22, ASIC2, RPE65, SGTB, SENP3, CYB561, NET1, RGMB, CCDC15, ELOB, WRAP73, ATG13, KLHL21, KIF9, FBXL9P, VEPH1, HERC1, RWDD4, ZNF610, DEFB134, MTCL2, NTN4, SLC12A3, SOD2, TBC1D24,
ARPC5L, COCH, NR2C2AP, TRAJ49, DCLK2, CEACAM21, ADSL, SNX30, EDDM13, UBE2G2, TMPRSS13, DKKL1, ZSWIM2, AIFM3, TASOR2, BSN, HSPB8, ASCL5, MED9, AHRR, BPIFB1, KRT79, CYP4F3, TRIM33, GCNT2,
GCKR, SUFU, MOV10, RIF1, FARP2, DDX3Y, MRPL52, ZNF384, RNF19B, CNGA1, CD63, DZIP1L, RASSF6, RAB11FIP4, PTPN5, UBE2F-SCLY, KBTBD11, CDIN1, MOAP1, PABIR2, RMDN2, TSPAN19, NELFE, NOL9, STK16,
KDELR1, TOGARAM1, TMUB2, UBL4A, IQCF3, NCOA3, PGM1, ZNF783, NGFR, GPR135, NXPE3, PHOSPHO2, MAPKAPK5, UMPS, RNASET2, HOXB5, NIPA1, OR6J1, DDX39B, RASAL3, MAP3K8, FBXO41, PAM16, CLDN6, UBE2M,
DHTKD1, EMC1, GXYLT1, KIF21A, NOD2, KRT4, SPOUT1, MED23, ZNF408, SLC26A5, MPV17L2, CLC, MCTP2, MYBPC2, RIMS1, DUSP9, PCYT2, DYNC2I1, SMURF2, NRAP, C8orf44, DLX3, PAX9, CTRB1, SLCO2A1,
CLIC3, CARD9, TMEM161B, C10orf67, PDE3B, SCGB2B2, PLXNB1, C16orf46, PRKCA, RENBP, KIFC2, PI4K2B, DESI1, DNAJC27, ANAPC16, THRAP3, PCP4, RNF44, FBXL7, RERE, SEPTIN11, ACP2, KCTD17, SEC24A, C9,
ALG6, SHISA8, SYS1, AARSD1, DOCK4, DPH6, IGDCC3, TRBV5-6, IGFL2, LENEP, TRIM45, GLIPR1L1, CRY1, HNRNPLL, ZNF331, IL3RA, B4GALNT1, GTF2E1, VKORC1L1, ARF1, DENND4C, LRWD1, SBK2, ABLIM1, SLC35G6,
PRDM1, MOSPD3, ATP6V0A2, SOWAHC, SSTR3, IL11, NAALADL1, SHARPIN, MRPL43, PLIN2, UBAP2L, STK32B, PNRC1, IGLV7-46, LTBP1, RTL8A, BBX, CEP85L, SLC25A53, MRPS22, COG6, CHSY1, UBA52, INTS3, PPIE,
PTCD1, PIGB, PDE4D, ZFR, GPIHBP1, NMRAL1, IGHV3-48, MOSPD1, MTERF4, BNIP3, ZNF263, ARHGAP31, RNF167, JMJD8, IGLON5, SUGP1, CETN3, TGFBR2, CCDC6, HEMK1, MLKL, SLC1A6, TMEM201, HAGH, OLR1,
MSX1, FBH1, ADORA1, GRHL2, IGLV11-55, ANKRD17, SYCP2L, TCF15, ARHGAP5, ANPEP, HES1, FXYD4, CFAP119, ABCC6, HR, RNF166, ZNF552, PIK3CG, CTH, TMEM238L, DEPDC1B, USP29, CTXND1, CABLES2, LRP2,
INO80C, ARNT, ADM, FDXACB1, SETD5, ADAMTS17, HYCC2, SDF2L1, UVRAG, CCNB3, RHOG, CEP295, TRIM6-TRIM34, CNPY2, SMAD7, TTN, ARIH2, MON1A, GTF2H5, SPAG8, CMC4, GIMAP5, CHD7, IFI6, SPATA18,
RAE1, SLC35C1, TGFA, SLC35E4, NOP58, LUC7L3, ZBTB37, ACO2, VPS35L, JPH2, ADAM17, GLOD5, C9orf40, FRZB, RUFY3, PQBP1, CALM2, CCN4, NIBAN1, IL17B, ITGA11, ZNF701, NUF2, MCM8, CDC37,
TP73, ZNF433, DYNLT1, ATP5MC2, TBC1D32, ZNF596, AVEN, FICD, STXBP3, PSMB7, APEH, BCAT1, KLHL26, ERO1B, PIAS1, TTLL1, BMP8A, INSYN1, CLASRP, RFC2, HPF1, NLRP7, MAGI3, KIF2C, CHD2,
SYT3, PHF20, YWHAQ, ZNF416, TNFRSF21, RNASE4, TMCO6, POLR2M, KCNIP4, MORN4, PSTPIP1, TRIR, NIPAL4, WWP1, SPTBN4, NDRG2, IFT70B, XRRA1, BAIAP2, TRAPPC8, SLC1A5, SCCPDH, CDYL2, VAV1, BLMH,
DCP2, PEX5, CATIP, GADD45G, NKG7, C6orf141, PPP1R13B, RBP2, SLC26A2, OLIG1, BRCC3, PEF1, PDE3A, AMFR, ALDOA, BLOC1S4, ADRA2C, SEC16A, FAR1, C5AR2, CLIC1, STX1B, ABTB2, SETMAR, UNC119,
ZSCAN18, LGALS3, IMPACT, SLFN12, SLC9A8, TMEM182, S100A16, CHKA, LY6G6F, POU2AF3, BPTF, EMSY, REV1, CHORDC1, STX1A, POMT2, NFATC2IP, GALT, DARS2, CEP15, CSH2, CCDC71L, IDH3A, WDR97, TSEN15,
CLGN, ITPR3, PLK2, NCAPG, DEGS2, CBL, KLHL35, LDOC1, ALDOC, RIPK2, MICU1, UBASH3B, ATP11B, PLXNA3, ERP29, GOLGA7, MED4, RNF17, ERMN, LGALS7, USP27X, MRPL13, ANP32A, RAB3GAP1, LIMS2,
COL21A1, ZDHHC6, ZDHHC14, SNX2, SVOP, TSACC, POLG2, GRM4, MUTYH, CLPTM1, TRIP6, SULT1C4, SMCHD1, PATZ1, RRP8, SLC23A1, LDB1, SLC44A3, TLR6, FBXL17, MRTO4, C1orf122, EDEM1, PPP1R3E, EAF1,
RNF128, HOXB3, NADK2, ZIK1, MOGAT1, VWCE, NDFIP1, KATNB1, RBP7, MMRN2, HPS4, APPL2, PTGER1, RGMA, KPNA1, SESN3, CHRNA4, AKAP13, CLDND2, GPT2, HBM, MARCHF9, SSBP3, DNAJA2, MLXIPL,
NAF1, UTRN, AKAP8L, BRCA1, CDC5L, SV2C, SUPT16H, DAPK2, UBE2R2, ZNF385A, BTNL9, SLC6A2, ENDOG, CATSPERE, SLC22A11, STX12, CREG1, GNAZ, SNAP23, IFNLR1, LARP6, ACY1, RAD54B, EXOC5, CCDC140,
ENDOU, ANXA2, RPS27A, MIB1, GRIPAP1, MCF2L2, DISP3, ICAM4, IER2
